# PMC4391502-elife04525s003.xlsx-Tenofovir DOWN-regulated genes-GENE SYMBOL

Organism: Homo sapiens
Source: Enrichr library Rummagene signatures
Set type: gene sets mined from supplementary tables of open-access papers
Resource: https://rummagene.com/

Labelled down (334):
HSPA1B, EIF3CL, SLC26A2, PTPRC, CAST, TFPI, USF1, BCLAF1, OSBPL8, TPM4, TMEM236, ZMAT3, GNL3L, SRFBP1, PSMD12, YRDC, B3GNT6, RANBP2, ARL16, LIMS1, CFAP418, SPIN1, RARRES1, RORA, MUC4,
PCYOX1, ZRANB2, VPS41, TCF7L2, AGO2, ZNF722, ALPP, CHGA, TPM3, HSD17B7, DST, HNRNPU, TMEM17, INIP, CES2, ENTPD4, MATR3, TMEM106A, THOC2, GMCL1, CBX5, PIP5K1B, SON, TFCP2L1, TNFSF14,
MSL3, N4BP2, ZNF679, DENR, SF3B1, HAUS2, ZNF652, MBP, CDC42, BMP2K, C8orf44-SGK3, PPDPF, NUCKS1, DSP, MAGT1, CCBE1, HOOK1, CREBBP, YWHAE, TYW3, IVD, CMIP, TMOD3, ZNF483, CLIC5,
EIF5AL1, CEP19, USP2, TDRD1, HDLBP, TNFSF15, CCDC125, LMOD3, DDX51, RASEF, SPTLC1, BLZF1, RRBP1, ALPI, LIPH, USP1, FBXW7, FMC1, GCC2, CRCP, MAZ, CTCFL, EZH2, ACADM, TAF13,
DFFA, CARS1, HACD3, PLEKHB2, MBD4, COA8, CHRNA5, NUBPL, ENTPD5, DUSP19, RAD21, DTWD2, BRWD1, TIPE1, EID2B, DCAF11, UBN2, DDX17, FMC1-LUC7L2, ITGB1, PDGFA, HSPA1A, NIBAN1, ABLIM1, DDX27,
EIF2AK4, SCP2, HNRNPL, TAOK1, JHY, SLC35E1, CEPT1, NFAT5, WSB1, IL10, LBR, ATRX, TUT7, ZNF506, B4GALT1, NR1D2, PPFIBP1, GPRIN3, SNAPC1, FKBP14, DDR2, PTGR2, TNPO1, TMEM45B, TDP1,
ZNF735, ICA1, CATSPER2, RBM39, UGT8, SP100, AHCTF1, LARP1B, MEF2A, ZNF644, NIPAL1, SPATA13, TPM1, MUC1, CAMK2D, ADD3, EDN1, NFIC, ZNF486, MINDY1, GK5, GMCL2, SGK3, PEDS1-UBE2V1, AAK1,
FAM13A, MCM8, USP49, SACK1E, PNPT1, SHROOM4, ZC3HAV1, ARID4B, MARVELD3, MARCHF6, UHMK1, SEPTIN6, RBPJ, LEP, PDCL, MCMDC2, ABRAXAS1, UBE2H, HNRNPR, ITPRIPL2, FGL2, BAG4, TMEM267, BIRC3, DCLRE1C,
EXO5, ZNF786, SLC25A51, M6PR, SF1, ZNF641, EIF3C, OPA3, PLA2G2D, ALPG, ELF2, SSBP3, PSMC1, SETX, PEDS1, EXPH5, LAMB1, RNF19A, PLCB4, DAPP1, FRMD3, FFAR4, PTP4A2, SLC25A52, OCIAD1,
NFIX, PDE8A, NUFIP2, MIGA1, CPEB4, UGP2, KIF1B, SPTBN1, KRCC1, METTL21A, CSF2RA, DCUN1D1, CREB1, TGFBRAP1, ZNF326, YTHDC1, SLC4A5, BRI3BP, ACSL3, MACROH2A1, GRIPAP1, PPA2, SSTR2, QRFPR, HACD4,
DYRK2, ZKSCAN1, SNRPD3, MAP2K4, ALG11, CUX1, MYO3B, GOLIM4, SORBS1, UBE2Z, TBC1D23, SMAD9, HIPK2, WHAMM, TBC1D32, RBM12B, CPT1A, ILRUN, TOB1, KRABD5, CALD1, MBNL3, PPARGC1B, TNRC6B, IKZF1,
PROX1, ZRANB1, CDCP1, STRIP2, KCTD12, BLOC1S6, MXI1, GRB2, LSM12, VPS13C, PDE9A, IRAK1BP1, TRIM13, ATP1B1, RASSF6, XTBD1, DDX6, PLIN5, VAPB, USP33, AMD1, WWOX, PAK2, CDC42BPA, DCBLD1,
KCNH6, EGLN1, ZFP91, HYPK, CDHR5, PRLR, WASHC2A, CMKLR2, UGGT1, GTF2A1, WASHC2C, KLHL28, NFATC2IP, PIP4K2B, SEMA3E, EDN3, UGCG, DMC1, XRCC2, SSH1, CDK11A, CUEDC1, AGFG1, CERT1, IL6ST,
MIMS1, POFUT1, CFAP74, EIF5A, IKZF3, ZNF394, PPIG, IL17RD, CDK11B

Study: PMC4391502
